GO term: vascular associated smooth muscle contraction
Species: Sus scrofa
Database: Gene Ontology annotations
Description: A process, occurring in the vascular tissue, whereby actin/myosin complex activity generates force through ATP hydrolysis resulting in a change in smooth muscle geometry. This process is always coupled to chemo-mechanical energy conversion.
Identifier: GO:0014829
Synonyms: vascular smooth muscle contraction
Parent terms: is a smooth muscle contraction; is a vasoconstriction
Child terms with annotated genes: artery smooth muscle contraction (3); vein smooth muscle contraction (4)
Aspect: biological process
Evidence codes: ISS sequence or structural similarity

Genes annotated directly (1):
- MYL9 (myosin light chain 9): involved in, ISS

Further genes annotated to more specific terms (5):
EDN2, EDN1, EDNRA, EDN3, EDNRB
